Organism: Bos taurus
Source: Gene Ontology annotations
Aspect: molecular function
Evidence codes: IEA electronic annotation; ISS sequence or structural similarity

Genes annotated directly (3):
- AMOT (angiomotin): enables, IEA
- ATP5F1A (ATP synthase F1 subunit alpha): enables, IEA
- ATP5IF1 (ATP synthase inhibitory factor subunit 1): enables, ISS

GO term: angiostatin binding
Binding to angiostatin, a proteolytic product of plasminogen or plasmin containing at least one intact kringle domain, and which is an inhibitor of angiogenesis.
Identifier: GO:0043532
Parent terms: is a protein binding
